Structure: ABalaappp
Species: Caenorhabditis elegans
Database: Alliance of Genome Resources curated wild-type expression
Description: embryonic cell
Identifier: WBbt:0006683
Parent terms: is a embryonic cell

Genes expressed here (3):
- egl-18 (Putative transcription factor egl-18): (Nematoda Life Stage, in situ reporter) PMID:11532911
- elt-6 (Transcription factor elt-6): (Nematoda Life Stage, in situ reporter) PMID:11532911
- hlh-2 (Helix-loop-helix protein hlh-2): (Nematoda Life Stage, immunohistochemistry) PMID:9187144
